inflammatory poikiloderma with hair abnormalities and acral keratoses
Xenopus laevis, Alliance of Genome Resources disease annotations

A skin disease characterized by mottled hyper- and hypopigmentation of the skin, sparse scalp hair and eyelashes, sparse or absent eyebrows, and palmoplantar keratoses that has material basis in homozygous mutation in the LTV1 gene on chromosome 6q24.2.

Identifier: DOID:0070510
Synonyms: IPHAK; LIPHAK; LIPHAK syndrome
Parent terms: is a autosomal recessive disease; is a pigmentation disease; is a palmoplantar keratosis; is a hair disease; is a Skin Abnormalities
Evidence codes: IEA electronic annotation

Associated genes (1):
- ltv1.L (LTV1 ribosome biogenesis factor L homeolog): implicated via orthology, IEA based on LTV1 (Hsa)
